Organism: Homo sapiens
Source: Gene Ontology annotations
Aspect: molecular function
Evidence codes: EXP inferred from experiment; IBA biological aspect of ancestor; IDA direct assay; IEA electronic annotation; IMP mutant phenotype; ISS sequence or structural similarity; NAS non-traceable author statement; TAS traceable author statement

Genes annotated directly (52):
- TPP1: enables, IMP PMID:11054422; IEA
- TMPRSS4 (transmembrane serine protease 4): enables, IDA PMID:24434139; IBA
- KLK12: enables, IDA PMID:15300858
- PRSS8 (serine protease 8): enables, TAS PMID:8034638; IBA
- KLK3: enables, TAS PMID:2470553
- PRSS3 (serine protease 3): enables, IDA PMID:9099703; TAS
- PRSS21 (serine protease 21): enables, TAS PMID:10397266
- TMPRSS7 (transmembrane serine protease 7): enables, ISS; IBA; IEA
- C1R (complement C1r): enables, TAS PMID:2834284
- CTRL (chymotrypsin like): enables, IDA PMID:9065485; IEA
- PRSS16 (serine protease 16): enables, NAS PMID:10527559
- FAM111B: enables, IDA PMID:32776417; IBA
- PRSS2 (serine protease 2): enables, TAS
- HTRA3: enables, IDA PMID:22229724; IEA
- ST14 (ST14 transmembrane serine protease matriptase): enables, TAS PMID:10831593; IDA (has input PRSS8; has input EGFR) PMID:19911255; IBA; IEA
- CFD (complement factor D): enables, TAS PMID:1374388
- TPSAB1 (tryptase alpha/beta 1): enables, TAS PMID:2677049
- ACR (acrosin): enables, ISS
- CMA1 (chymase 1): enables, EXP PMID:11502696; TAS PMID:2071582; EXP PMID:2266130
- KLK15: enables, TAS PMID:8018728
- TPSB2 (tryptase beta 2): enables, TAS PMID:2203827
- GZMM (granzyme M): enables, TAS PMID:7713495; IEA
- F7 (coagulation factor VII): enables, TAS PMID:3037537
- KLK7: enables, TAS PMID:8034709
- KLK5: enables, TAS PMID:10514489
- HTRA2: enables, IDA (happens during programmed cell death) PMID:11583623; TAS (has input LATS1) PMID:18309324; TAS; IEA
- KLK4: enables, TAS PMID:10077646; NAS PMID:10438493
- TMPRSS11B (transmembrane serine protease 11B): enables, IDA PMID:24498351; IBA
- ENDOU (endonuclease, poly(U) specific): enables, IDA PMID:2350438
- GZMK (granzyme K): enables, TAS PMID:8656064
- DPP7: enables, TAS PMID:10567372
- PRTN3 (proteinase 3): enables, TAS PMID:2679910
- HGFAC (HGF activator): enables, TAS PMID:8226803
- TPSG1 (tryptase gamma 1): enables, TAS PMID:10521469
- PRSS57 (serine protease 57): enables, IDA PMID:25156428; IEA
- DPP4: enables, IDA PMID:14684150; IEA
- HTRA1: enables, ISS; IEA
- PREP (prolyl endopeptidase): enables, TAS PMID:7959018; IEA
- FURIN (furin, paired basic amino acid cleaving enzyme): enables, IDA PMID:9325052; IEA
- KLK11: enables, TAS PMID:9765601
- GZMB (granzyme B): enables, TAS PMID:2402757
- TMPRSS11E (transmembrane serine protease 11E): enables, ISS; IBA; IEA
- KLK10: enables, TAS PMID:8764136
- HPN (hepsin): enables, TAS PMID:1885621; IDA (has input PRSS8; has input EGFR) PMID:19911255; IBA
- TPSD1 (tryptase delta 1): enables, TAS PMID:9920877
- NAALAD2 (N-acetylated alpha-linked acidic dipeptidase 2): enables, NAS PMID:10085079
- CTSG (cathepsin G): enables, IMP PMID:1937776
- PLG (plasminogen): enables, TAS PMID:24263861
- FAP (fibroblast activation protein alpha): enables, IDA PMID:16651416; NAS PMID:7911242; IMP PMID:9065413; IEA
- PRSS12 (serine protease 12): enables, TAS PMID:9540828; IEA
- RELN (reelin): enables, ISS; IEA
- TMPRSS2 (transmembrane serine protease 2): enables, TAS PMID:9325052; IBA

Genes annotated directly: enables, IBA (20):
CFI, F11, FAM111A, KLKB1, PRSS22, PRSS27, PRSS41, PRSS50, PRSS51, PRSS55, TMPRSS11A, TMPRSS11D, TMPRSS11F, TMPRSS12, TMPRSS13, TMPRSS15, TMPRSS3, TMPRSS5, TMPRSS6, TMPRSS9

Genes annotated directly: enables, IEA (21):
APEH DPP10 DPP6 DPP8 DPP9 ELANE GZMA IMMP1L IMMP2L MBTPS1 PCSK1 PCSK2 PCSK4 PCSK5 PCSK6 PCSK7 PCSK9 PREPL PRSS33 RBP3 TPP2

Shown not to apply (1):
- ENDOU : enables, IDA PMID:18936097

Further genes annotated to more specific terms (104):
- ACE (angiotensin I converting enzyme)
- ACOT2 (acyl-CoA thioesterase 2)
- ADAM8 (ADAM metallopeptidase domain 8)
- AZU1 (azurocidin 1)
- BMP1 (bone morphogenetic protein 1)
- C1RL (complement C1r subcomponent like)
- C1S (complement C1s)
- C2 (complement C2)
- CELA1 (chymotrypsin like elastase 1)
- CELA2A (chymotrypsin like elastase 2A)
- CELA2B (chymotrypsin like elastase 2B)
- CELA3A (chymotrypsin like elastase 3A)
- CELA3B (chymotrypsin like elastase 3B)
- CFB (complement factor B)
- CLPP
- CORIN
- CPD (carboxypeptidase D)
- CPVL (carboxypeptidase vitellogenic like)
- CTRB1 (chymotrypsinogen B1)
- CTRB2 (chymotrypsinogen B2)
- CTRC (chymotrypsin C)
- CTSA (cathepsin A)
- CTSC (cathepsin C)
- CTSH (cathepsin H)
- CTSK (cathepsin K)
- CTSS (cathepsin S)
- CTSV (cathepsin V)
- DAG1 (dystroglycan 1)
- F10 (coagulation factor X)
- F12 (coagulation factor XII)
- F2 (coagulation factor II, thrombin)
- F3 (coagulation factor III, tissue factor)
- F9 (coagulation factor IX)
- GZMH (granzyme H)
- HABP2 (hyaluronan binding protein 2)
- HP (haptoglobin)
- HPR (haptoglobin-related protein)
- HTRA4
- KLK1 (kallikrein 1)
- KLK13
- KLK14
- KLK2
- KLK6
- KLK8
- KLK9
- LONP1
- LONP2
- LPA (lipoprotein(a))
- LTF (lactotransferrin)
- MASP1 (MBL associated serine protease 1)
- MASP2 (MBL associated serine protease 2)
- MMP1 (matrix metallopeptidase 1)
- MMP10 (matrix metallopeptidase 10)
- MMP11 (matrix metallopeptidase 11)
- MMP12 (matrix metallopeptidase 12)
- MMP13 (matrix metallopeptidase 13)
- MMP14 (matrix metallopeptidase 14)
- MMP19 (matrix metallopeptidase 19)
- MMP2 (matrix metallopeptidase 2)
- MMP3 (matrix metallopeptidase 3)
- MMP7 (matrix metallopeptidase 7)
- MMP8 (matrix metallopeptidase 8)
- MMP9 (matrix metallopeptidase 9)
- OVCH1 (ovochymase 1)
- OVCH2 (ovochymase 2)
- PARL (presenilin associated rhomboid like)
- PLAT (plasminogen activator, tissue type)
- PLAU (plasminogen activator, urokinase)
- PRCP (prolylcarboxypeptidase)
- PROC (protein C, inactivator of coagulation factors Va and VIIIa)
- PROZ (protein Z, vitamin K dependent plasma glycoprotein)
- PRRG1 (proline rich and Gla domain 1)
- PRRG2 (proline rich and Gla domain 2)
- PRRG3 (proline rich and Gla domain 3)
- PRRG4 (proline rich and Gla domain 4)
- PRSS1 (serine protease 1)
- PRSS23 (serine protease 23)
- PRSS29P (serine protease 29, pseudogene)
- PRSS36 (serine protease 36)
- PRSS38 (serine protease 38)
- PRSS3P2 (PRSS3 pseudogene 2)
- PRSS42P (serine protease 42, pseudogene)
- PRSS45P (serine protease 45, pseudogene)
- PRSS46P (serine protease 46, pseudogene)
- PRSS47P (serine protease 47, pseudogene)
- PRSS48 (serine protease 48)
- PRSS53 (serine protease 53)
- PRSS54 (serine protease 54)
- PRSS56 (serine protease 56)
- PRSS58 (serine protease 58)
- RHBDD1 (rhomboid domain containing 1)
- RHBDD2 (rhomboid domain containing 2)
- RHBDD3 (rhomboid domain containing 3)
- RHBDL1 (rhomboid like 1)
- RHBDL2 (rhomboid like 2)
- RHBDL3 (rhomboid like 3)
- SCPEP1 (serine carboxypeptidase 1)
- SEC11A
- SEC11B
- SEC11C
- TLL1 (tolloid like 1)
- TLL2 (tolloid like 2)
- TYSND1
- UBAC2 (UBA domain containing 2)

GO term: serine-type peptidase activity
Catalysis of the hydrolysis of peptide bonds in a polypeptide chain by a catalytic mechanism that involves a catalytic triad consisting of a serine nucleophile that is activated by a proton relay involving an acidic residue (e.g. aspartate or glutamate) and a basic residue (usually histidine).
Identifier: GO:0008236
Parent terms: is a peptidase activity; is a serine hydrolase activity
Child terms with annotated genes: serine-type endopeptidase activity (179); serine-type exopeptidase activity (13)
